Set: ephb2
Organism: Homo sapiens
Source: Harmonizome dataset GeneRIF Biological Term Annotations
Set type: biological term
Association: gene-biological term associations from literature-supported statements describing functions of genes
Measurement: association by literature curation
EPH receptor B2. This gene encodes a member of the Eph receptor family of receptor tyrosine kinase transmembrane glycoproteins. These receptors are composed of an N-terminal glycosylated ligand-binding domain, a transmembrane region and an intracellular kinase domain. They bind ligands called ephrins and are involved in diverse cellular processes including motility, division, and differentiation. A distinguishing characteristic of Eph-ephrin signaling is that both receptors and ligands are competent to transduce a signaling cascade, resulting in bidirectional signaling. This protein belongs to a subgroup of the Eph receptors called EphB. Proteins of this subgroup are distinguished from other members of the family by sequence homology and preferential binding affinity for membrane-bound ephrin-B ligands. Allelic variants are associated with prostate and brain cancer susceptibility. Alternative splicing results in multiple transcript variants. [provided by RefSeq, May 2015] (NCBI Entrez Gene Database, 2048)

Genes (27):
AFDN BRCA1 DLL1 EFNB1 EFNB2 EPHA1 EPHA2 EPHA4 EPHB1 EPHB2 EPHB3 EPHB4 EZH2 F3 F7 GATA2 GSTP1 ITSN2 MIR185 MMP7 MMP9 NUMB PLEKHG2 PTH PTHLH
RASSF1 RYK
